Organism: Homo sapiens
Source: Harmonizome dataset CCLE Cell Line Gene CNV Profiles
Set type: cell line
Association: gene-cell line associations by copy number variation of gene across cell lines
Measurement: copy number variation by microarray

High copy number (8):
- SRRM4 (serine/arginine repetitive matrix 4)
- PPM1K (protein phosphatase, Mg2+/Mn2+ dependent 1K)
- SKINT1L (Skint1 like (pseudogene))
- MYH11 (myosin heavy chain 11)
- TSPAN8 (tetraspanin 8)
- ATP8B1 (ATPase phospholipid transporting 8B1)
- RPL23AP7 (ribosomal protein L23a pseudogene 7)
- ARHGEF5 (Rho guanine nucleotide exchange factor 5)

Low copy number (36):
VRK2, RABGAP1, SULT1C5P, ZNF652, MSH2, IKZF2, AHCTF1, GCM2, ST18, EPAS1, OSTF1, TRPS1, CASC2, RASGRP3, FSTL5, SSBP2, CDC42BPA, NLGN4X, NKAIN3, H2BW1, MSI2, CLIC5, PRKCZ, RBM47, CLCN4,
VCAN, MGAM, VMP1, CYTOR, LOC729737, KCNMA1, IL1RAPL2, ZNF438, KRTAP2-4, LINC00923, KRTAP2-3

Gene set: LOVO
A immortal human colon-derived cell line cell that has the characteristics: CEA-producing colon adenocarcinoma. Back up culture of ECA2739. Cell growth is slow. (Cell Line Ontology, CLO_0050632)
